Organism: Homo sapiens
Source: INOH, ConsensusPathDB

Genes (50):
GRIN2B PPP2R2C PPP1CC PRKAR2B ADCY5 GRIN1 GNAS CACNG5 PPP2R5B GRIN2D CACNG1 DRD1 PPP2R5C PPP2R5A PTPA GNB3 CREB1 CACNA1F PPP2R3B CACNB1 GRIN2A PPP2R5D CACNA1D CACNA2D1 PRKACG
GNB5 CACNB4 CDK5 PRKAR2A CACNA1C PRKACA CACNG4 PRKAR1B CACNG3 CACNB3 DRD5 CACNG8 PPP2R1B PPP2R3A CACNG6 PRKACB PPP2R5E CACNG2 PRKAR1A GRIN2C PPP2R1A GNGT2 CACNB2 PPP2R2B CACNA1S

Pathway: GPCR Dopamine D1like receptor
